Gene set: hsa-miR-151-5p
Species: Homo sapiens
Database: Harmonizome dataset TargetScan Predicted Nonconserved microRNA Targets
Link: http://www.targetscan.org/cgi-bin/targetscan/vert_70/targetscan.cgi?mirg=hsa-miR-151-5p
Set type: microRNA
Association: target gene-microRNA associations predicted using nonconserved miRNA seed sequences
Measurement: association by computational motif search

Genes (121):
BEST2, AK2, PLPPR5, SOX17, SLC25A24, FANCA, LYPD3, DNMBP, DDX20, GALP, GLT1D1, GDI1, ERAP1, SLC44A5, CARHSP1, PRODH, SIM2, PTGDR2, SIGLEC1, CYB5B, LY9, IQGAP1, SLC7A5, UTY, APH1A,
LARP4B, SLC66A2, SERPINF2, CLEC4F, HOXA3, TRPM2, SFT2D3, MEST, OLFM4, KDM2A, WNT1, TRMT44, S1PR3, LHCGR, ERI1, SLC25A12, SH2D4B, CLDN2, IGSF9B, CORO1B, HAS1, TAPBP, GPR173, EFNB2, LRFN1,
CHMP1A, SUCLG2, ZNF282, LRCH1, INPP5D, AFF4, CHRAC1, TRIM58, RAB40C, RAB35, FXR2, CDK11A, TOMM40, NRP2, SNTA1, RFX2, VSTM2L, PDLIM4, PILRB, WFIKKN2, LRRC19, TAL1, CACNA1G, TXNDC12, FKBP1A,
HID1, CXCR5, DNAL4, NMNAT2, CROT, PCSK6, CALCOCO1, HS3ST1, DENND10, B4GALT3, LINC02915, AP2A2, RNF213, PLP2, CNTNAP4, SCN4A, SERTAD2, C6orf136, SELE, KLHL41, NME9, EDNRA, TIMM8A, ZFP64, ZNF747,
KANK3, RGS17, NDE1, SLC6A20, VANGL2, PRLR, SARS1, IL36RN, CACHD1, ZNF296, SVEP1, MICAL3, SLC35E2B, FHIP2A, PNMA8B, IMPDH2, CTRC, TVP23C, SOX11, ZBTB42, RNF40
